Organism: Caenorhabditis elegans
Source: Gene Ontology annotations
Aspect: biological process
Evidence codes: IBA biological aspect of ancestor

Genes annotated directly (2):
- cus-2 (17S U2 SnRNP complex component HTATSF1): involved in, IBA
- repo-1 (Splicing factor 3A subunit 2): involved in, IBA

GO term: U2-type prespliceosome assembly
The aggregation, arrangement and bonding together of a set of components to form an U2-type prespliceosome.
Identifier: GO:1903241
Synonyms: major prespliceosome assembly; major prespliceosome formation; U2-type prespliceosome formation
Parent terms: is a spliceosomal complex assembly
